# Prmt5

Organism: Mus musculus
Source: miEAA, miRTarBase mature

microRNAs (2):
- mmu-miR-15a-5p
- mmu-miR-425-5p
